# reading disorder

Organism: Xenopus tropicalis
Source: Alliance of Genome Resources disease annotations
Evidence codes: IEA electronic annotation

A learning disability involing difficulty reading resulting primarily from neurological factors which affect any part of the reading process.

Associated genes (1):
- cntnap2 (contactin associated protein 2): implicated via orthology, IEA based on CNTNAP2 (Hsa)

Further genes annotated to more specific terms (9):
- dclk2 (doublecortin like kinase 2)
- drd4 (dopamine receptor D4)
- dnaaf4 (dynein axonemal assembly factor 4)
- foxp2 (forkhead box P2)
- stim1 (stromal interaction molecule 1)
- dcdc2 (doublecortin domain containing 2)
- dcx (doublecortin)
- orai1 (ORAI calcium release-activated calcium modulator 1)
- dclk1 (doublecortin like kinase 1)

Identifier: DOID:13365
Synonyms: reading disorders
Parent terms: is a learning disability
Child terms with annotated genes: dyslexia (9)
